GO term: DNA topological change
Species: Arabidopsis thaliana
Database: Gene Ontology annotations
Description: The process in which a transformation is induced in the topological structure of a double-stranded DNA helix, resulting in a change in linking number.
Identifier: GO:0006265
Parent terms: is a DNA metabolic process; is a DNA conformation change
Aspect: biological process
Evidence codes: IBA biological aspect of ancestor; IC inferred by curator; IEA electronic annotation; ISS sequence or structural similarity

Genes annotated directly (2):
- TOP1ALPHA (DNA topoisomerase I alpha): acts upstream of or within, ISS PMID:16669064 | involved in, IEA; IBA
- TOP1BETA (DNA topoisomerase 1 beta): acts upstream of or within, IC PMID:12215507 | involved in, IEA; IBA

Genes annotated directly: involved in, IEA (5):
TOPII, AT4G26701, RHL2, AT2G13720, TOP6B

Genes annotated directly: involved in, IEA; IBA (6):
- AT2G32000 (DNA topoisomerase, type IA, core)
- AT4G31210 (DNA topoisomerase, type IA, core)
- GYRA (DNA GYRASE A)
- GYRB1 (DNA gyrase subunit B)
- GYRB2 (DNA GYRASE B2)
- TOP3A (topoisomerase 3alpha)
